Organism: Rattus norvegicus
Source: miEAA, GO Annotations mature

microRNAs (1):
rno-miR-210-3p

microRNA set: positive regulation of sprouting angiogenesis (GO:1903672)
